Gene set: metanephric glomerulus vasculature development
Species: Homo sapiens
Database: Harmonizome dataset GO Biological Process Annotations 2025
Description: The biological process whose specific outcome is the progression of a metanephric glomerulus vasculature from an initial condition to its mature state. This process begins with the formation of the metanephric glomerulus vasculature and ends with the mature structure. The metanephric glomerulus vasculature is composed of the tubule structures that carry blood or lymph in the metanephric glomerulus. (Gene Ontology, GO_0072239)
Link: http://amigo.geneontology.org/amigo/term/GO:0072239
Set type: biological process
Association: gene-biological process associations from curated gene annotations
Measurement: association by literature curation

Genes (1):
OSR1
